Organism: Homo sapiens
Source: miEAA, GO Annotations indirect mature

microRNAs (2):
hsa-miR-378a-5p, hsa-miR-23b-3p

microRNA set: cytoplasmic side of trans-Golgi network transport vesicle membrane (GO:0098541)
